microRNA set: GO0010738 regulation of protein kinase a signaling cascade
Species: Rattus norvegicus
Database: miEAA, miRWalk GO mature

microRNAs (3):
- rno-miR-290
- rno-miR-26b-5p
- rno-miR-543-5p
